# PMC10309183__F4

Organism: Homo sapiens
Source: Harmonizome dataset PFOCR Pathway Figure Associations 2024
Set type: pathway
Association: protein-pathway associations extracted from figures in published literature
Measurement: association by literature curation

Ether lipids and a peroxisomal riddle in sperm (Pathway Figure Optical Character Recognition, )

Genes (7):
- GNPAT (glyceronephosphate O-acyltransferase)
- GPAT2 (glycerol-3-phosphate acyltransferase 2, mitochondrial)
- AGPS (alkylglycerone phosphate synthase)
- GPAT3 (glycerol-3-phosphate acyltransferase 3)
- FAR1 (fatty acyl-CoA reductase 1)
- DHRS7B (dehydrogenase/reductase 7B)
- GPAT4 (glycerol-3-phosphate acyltransferase 4)

Study: PMC10309183
Link: https://pfocr.wikipathways.org/figures/PMC10309183__F4.html
